Organism: Homo sapiens
Source: miEAA, miRPathDB GO Biological process mature

microRNAs (6):
hsa-miR-153-3p hsa-miR-15b-5p hsa-miR-214-3p hsa-miR-376c-3p hsa-miR-4682 hsa-miR-488-5p

microRNA set: vesicle localization
